# Abnormal Brain Ependyma Morphology MP:0010152

Organism: Mus musculus
Source: Enrichr library MGI Mammalian Phenotype Level 4 2024
Set type: genes associated with a phenotype
Resource: http://www.informatics.jax.org/

Genes (15):
- Rnd3 (Rho family GTPase 3)
- Pdcd6ip (programmed cell death 6 interacting protein)
- E2f5 (E2F transcription factor 5)
- Odad3 (outer dynein arm docking complex subunit 3)
- Ulk4 (unc-51-like kinase 4)
- Trip6 (thyroid hormone receptor interactor 6)
- Lpo (lactoperoxidase)
- Ccp110 (centriolar coiled coil protein 110)
- Ccdc88c (coiled-coil domain containing 88C)
- Cwh43 (cell wall biogenesis 43 C-terminal homolog)
- Napa (N-ethylmaleimide sensitive fusion protein attachment protein alpha)
- Bicd2 (BICD cargo adaptor 2)
- Foxj1 (forkhead box J1)
- Dll3 (delta like canonical Notch ligand 3)
- Rsph9 (radial spoke head 9 homolog (Chlamydomonas))
